hormone metabolic process (GO:0042445)
Drosophila melanogaster, FlyEnrichr library GO Biological Process GeneRIF Predicted zscore

Set type: genes predicted for the term from their co-expression with genes already linked to it

Genes (114):
- robo3 (roundabout 3)
- cmpy (crimpy)
- Rbfox1 (RNA-binding Fox protein 1)
- jhamt (juvenile hormone acid methyltransferase)
- 5-HT2B (5-hydroxytryptamine (serotonin) receptor 2B)
- GILT3 (Gamma-interferon-inducible lysosomal thiol reductase 3)
- Galphao (G protein alpha subunit o)
- Pdp1 (PAR-domain protein 1)
- Rh7 (Rhodopsin 7)
- Pur-alpha (Purine-rich binding protein-alpha)
- tau (tau)
- Syt4 (Synaptotagmin 4)
- Actbeta (Activin-beta)
- Schip1 (Schwannomin interacting protein 1)
- Ilp2 (Insulin-like peptide 2)
- Ddc (Dopa decarboxylase)
- futsch (futsch)
- nwk (nervous wreck)
- hook (hook)
- Sik2 (Salt-inducible kinase 2)
- per (period)
- side (sidestep)
- stmA (stambha A)
- nSyb (neuronal Synaptobrevin)
- Tusp (tusp)
- Dop1R1 (Dopamine 1-like receptor 1)
- Cyp6g2 (Cytochrome P450 6g2)
- Lar (Leukocyte-antigen-related-like)
- Vmat (Vesicular monoamine transporter)
- FMRFaR (FMRFamide Receptor)
- Tk (Tachykinin)
- Drep3 (DNA fragmentation factor-related protein 3)
- Snap25 (Synaptosomal-associated protein 25kDa)
- Ace (Acetylcholine esterase)
- Nep1 (Neprilysin 1)
- comt (comatose)
- shi (shibire)
- Pde6 (Phosphodiesterase 6)
- CRMP (Collapsin Response Mediator Protein)
- natalisin (natalisin)
- cry (cryptochrome)
- Rtnl1 (Reticulon-like1)
- repo (reversed polarity)
- Shal (Shaker cognate l)
- Oamb (Octopamine receptor in mushroom bodies)
- tow (target of wingless)
- miple1 (midkine and pleiotrophin 1)
- Sdc (Syndecan)
- Hs3st-A (Heparan sulfate 3-O sulfotransferase-A)
- Octalpha2R (alpha2-adrenergic-like octopamine receptor)
- fred (friend of echinoid)
- mGluR (metabotropic Glutamate Receptor)
- Ssk (Snakeskin)
- Nrx-1 (Neurexin 1)
- Klp64D (Kinesin-like protein at 64D)
- Csas (CMP-sialic acid synthase)
- CASK (CASK)
- 5-HT1A (5-hydroxytryptamine (serotonin) receptor 1A)
- Aplip1 (APPL-interacting protein 1)
- lap (like-AP180)
- jeb (jelly belly)
- Vha100-1 (Vacuolar H[+] ATPase 100kD subunit 1)
- Tbh (Tyramine beta hydroxylase)
- Klp68D (Kinesin-like protein at 68D)
- Atg1 (Autophagy-related 1)
- GstE14 (Glutathione S transferase E14)
- Gr2a (Gustatory receptor 2a)
- Nlg2 (Neuroligin 2)
- Lis-1 (Lissencephaly-1)
- CaMKII (Calcium/calmodulin-dependent protein kinase II)
- Rop (Ras opposite)
- Pdfr (Pigment-dispersing factor receptor)
- beat-Ia (beaten path Ia)
- Rab3 (Rab3)
- Scgbeta (Sarcoglycan beta)
- Nlg3 (Neuroligin 3)
- Sidpn (similar to Deadpan)
- Trhn (Tryptophan hydroxylase neuronal)
- Dap160 (Dynamin associated protein 160)
- Rab2 (Rab2)
- Syt1 (Synaptotagmin 1)
- Cds (CDP-diacylglycerol synthase)
- unc-104 (uncoordinated-104)
- Rbp (RIM-binding protein)
- Ggamma1 (G protein gamma subunit 1)
- Cow (Carrier of Wingless)
- Ae2 (Anion exchanger 2)
- VGlut (Vesicular glutamate transporter)
- sNPF (short neuropeptide F precursor)
- Mip (Myoinhibiting peptide precursor)
- Hs3st-B (Heparan sulfate 3-O sulfotransferase-B)
- Alk (Anaplastic lymphoma kinase)
- Ten-a (Tenascin accessory)
- fwe (flower)
- DAT (Dopamine transporter)
- Lrp4 (LDL receptor related protein 4)
- List (Lithium-inducible SLC6 transporter)
- TkR86C (Tachykinin-like receptor at 86C)
- Gfrl (Glial cell line-derived neurotrophic family receptor-like)
- Plc21C (Phospholipase C at 21C)
- SelG (Selenoprotein G)
- alphaSnap (alpha Soluble NSF attachment protein)
- Tace (tace)
- IscU (Iron-sulfur cluster assembly enzyme)
- RabX4 (RabX4)
- slgA (sluggish A)
- pHCl-1 (pH-sensitive chloride channel 1)
- Cadps (Calcium-dependent secretion activator)
- Pka-C1 (Protein kinase, cAMP-dependent, catalytic subunit 1)
- bchs (blue cheese)
- Sema1a (Semaphorin 1a)
- Appl (beta amyloid protein precursor-like)
- Syn (Synapsin)
- Nep3 (Neprilysin 3)
